GO term: nuclear receptor activity
Species: Gallus gallus
Database: Gene Ontology annotations
Description: A DNA-binding transcription factor activity regulated by binding to a ligand that modulates the transcription of specific gene sets transcribed by RNA polymerase II. Nuclear receptor ligands are usually lipid-based (such as a steroid hormone) and the binding of the ligand to its receptor often occurs in the cytosol, which leads to its translocation to the nucleus.
Identifier: GO:0004879
Synonyms: ligand-activated sequence-specific DNA binding RNA polymerase II transcription factor activity; RNA polymerase II transcription factor activity, ligand-activated sequence-specific DNA binding
Parent terms: is a DNA-binding transcription factor activity, RNA polymerase II-specific; is a signaling receptor activity; is a ligand-modulated transcription factor activity
Child terms with annotated genes: nuclear steroid receptor activity (17); bile acid nuclear receptor activity (2)
Aspect: molecular function
Evidence codes: IBA biological aspect of ancestor; IEA electronic annotation; ISS sequence or structural similarity

Genes annotated directly (6):
- ARNT (aryl hydrocarbon receptor nuclear translocator): contributes to, IEA
- NR2F2 (nuclear receptor subfamily 2 group F member 2): enables, IBA; IEA; ISS
- NR5A2 (nuclear receptor subfamily 5 group A member 2): enables, IEA; ISS
- THRA (thyroid hormone receptor alpha): enables, IEA; ISS; IBA
- THRB (thyroid hormone receptor beta): enables, IEA; ISS; IBA
- VDR (vitamin D (1,25- dihydroxyvitamin D3) receptor): enables, IEA; IBA; ISS

Genes annotated directly: enables, IBA (13):
AHR1B, NR2F6, AHR2, HNF4G, ESRRG, NR2E1, NR1D1, AHRR, NR2F1, LOC777082, HNF4beta, NR6A1, LOC121107540

Genes annotated directly: enables, IEA; IBA (13):
RORB, RARB, ESR2, PPARG, RORC, NR1H3, LOC419888, RORBL, RARA, AR, NR1I3, PPARA, NR1D2

Genes annotated directly: enables, IBA; IEA (7):
- RXRA (retinoid X receptor alpha)
- HNF4A (hepatocyte nuclear factor 4 alpha)
- ESR1 (estrogen receptor 1)
- RXRG (retinoid X receptor gamma)
- PGR (progesterone receptor)
- NR3C1 (nuclear receptor subfamily 3 group C member 1)
- AHR1A (aryl hydrocarbon receptor 1 alpha)

Genes annotated directly: enables, IEA (11):
- A0A8V0ZYL9
- NKX3-1 (NK3 homeobox 1)
- NR1H4 (nuclear receptor subfamily 1 group H member 4)
- NR4A1 (nuclear receptor subfamily 4 group A member 1)
- NR4A2 (nuclear receptor subfamily 4 group A member 2)
- NR4A3 (nuclear receptor subfamily 4 group A member 3)
- NR5A1 (nuclear receptor subfamily 5 group A member 1)
- PPARD (peroxisome proliferator activated receptor delta)
- RORA (RAR related orphan receptor A)
- SREBF1 (sterol regulatory element binding transcription factor 1)
- STAT3 (signal transducer and activator of transcription 3)

Further genes annotated to more specific terms (7):
ABHD2 ESRRB GPER1 LOC419080 PAQR7 PAQR8 PDE3A
